# TCFL5 (transcription factor like 5)

Organism: Homo sapiens
Source: ChEA3 tissue library, other lower GI
Content: genes co-expressed with the factor in samples of this tissue

Co-expressed genes (300):
AZI2, MBTPS2, TTC3P1, HOXD4, TRPC1, USP44, TMEM39A, TWSG1, RBMS1, ALKBH8, MMGT1, VAMP7, ZNF658B, ABHD10, TAF9B, RP11-598P20.3, ELOVL5, MAK16, PRTFDC1, BPNT2, TSEN15, MED20, POLR2M, SPART, C5orf15,
KLF11, WDR47, DESI2, SPATA31H1, SLC66A3, TMEM263, SLC36A4, SENP1, C5orf22, RANBP9, TMX1, TSLIG3A, JADE3, TADA1, FAM171B, MINAR1, DZIP1, LLNLR-285B5.1, RIMOC1, PURG, JAZF1, MORF4L2, QKI, ELOVL4, SLAIN2,
ZXDB, FRS2, DIMT1, LRCH2, RBPJ, FOXJ2, GTF3C4, C21orf140, BORA, KIFBP, CTD-2010I16.1, FKTN, PMS2, ZFP69B, GID4, MTMR2, WASF1, NMD3, UBLCP1, OPN1SW, UBXN2B, UBQLN2, RNF38, PRMT6, NAP1L5,
POGLUT2, ZKSCAN8, PPP2R5E, STRAP, KDM1B, ZBTB33, ZNF449, ZHX1, SYCP2, BIVM, PSMD5, GNPDA2, ZMYND11, PEX12, DCTN4, ABCE1, RHOQ, RIC8B, HSPA13, TFB2M, CLIC4, CACNA2D1, ETAA1, ZNF146, PPP1R8,
RNF146, SMARCA1, TIPRL, ZFP1, SGPP1, CCDC85A, BTF3L4, CAMSAP2, PATE2, E2F6, RBBP9, PABIR1, ATMIN, PCDHB4, UBA3, FERP1, PRKD3, ASB7, SOCS5, ZNF25, BBS10, MARCHF5, PGBD1, FAM8A1, RFXAP,
WWTR1, PHTF2, CALM2P2, RAB12, INTS8, MANEA, SS18, SPIN3, NEMP1, FGF2, BMI1, SUPT7L, EPM2AIP1, DPY19L1, WDR41, CUL4B, ZBTB6, SPMIP4, ITGAV, ZNF354A, SLC71A1, RB1, RAB5A, CNIH1, PCYOX1,
TMX3, ARL1, AC069282.6, RECQL, ZC3H7A, RNF11, PTPN11, USP13, PTGR3, DDR2, BCAS2, RDH14, CDK19, MDFIC, AIDA, ARL14EP, NEDD1, MOSPD2, RNF150, ATAD1, TRMT1L, PPP3R1, LAPTM4A, NXT2, DCLRE1A,
MTMR6, SEC63, CBFB, VN1R81P, EEF1AKMT3, PCDH19, SCRN3, TMED10, TICAM2, BEND6, ATP6AP2, PLRG1, WASF3, PRPS1P2, CDK2AP1, SNAI2, TRAPPC13, RP11-686D22.3, ZFP28, LRP12, NIPAL2, TNPO1, SLC16A14, ANGPT1, USO1,
MAP3K7, FERRY3, CHIC1, PIGK, AP3M1, SNTB2, SOCS4, PLPPR4, POGLUT3, MATN3, TIGD7, RRM2B, SPIRE1, TMEM87B, CCDC82, WDCP, OSBPL11, MOSPD1, SLC35B3, RP11-603J24.9, KLHL20, SEC61A2, RIOX2, FEM1C, ZNF354C,
GTF2A1, RP3-468K18.6, CCNJ, GOPC, RP11-526D8.11, FBXO11, SLC30A6, PPP3CB, SLC22A15, WDR75, KATNAL1, RAB11FIP2, SERINC3, NAP1L3, ZBTB21, GLRB, MSL2, LANCL1, TEAD1, MBLAC2, HNRNPLL, IMPACT, POT1, FIGN, PITPNB,
CLDND1, GSPT2, UBE2D1, GSK3B, TRIM37, CGGBP1, ADAMTS3, GORAB, GOLT1B, TMEM26, ZNF510, ORMDL1, FHIP2A, HAUS6, YWHAQ, ZFR, NFYA, WDR26, CTC-493P15.2, RWDD4, FYTTD1, TUBE1, VEZF1, TSSK4, CTD-2561J22.2,
SLC7A6, DCBLD2, CBLL1, ZNF30, RCBTB2, MID2, C18orf54, YWHAG, ZXDA, RBM18, NECAB1, ESD, ZNF781, MARCKS, CDC27, POGLUT1, PRKAR1A, UBE2D3, NFYB, RP11-210N13.1, CDC23, IPO7, GINM1, RYBP, SLC25A32
